Organism: Homo sapiens
Source: ChEA3 tissue library, breast
Content: genes co-expressed with the factor in samples of this tissue

Co-expressed genes (300):
TRIM71, HOXA10, RP11-53M11.5, HMGA2, ITM2C, ARSL, SOX17, DAB1, MTNR1A, TNNC1, COL26A1, ALDH1A1, NUAK1, PDPN, SLC12A3, GPC3, HNF1B, HOXA10-HOXA9, ASRGL1, MGAT3, MYH10, ZDHHC8BP, FZD5, ID4, CRB2,
DAPK1, TRPC6, CDH17, MSX1, RPS24P17, IGF2BP1, FGF18, HS6ST1, RP11-11A9.1, PRSS35, SEMA3D, RP13-644M16.5, LEFTY1, GHC-602D8.2, PREX2, RHEX, RCC2P6, PLBD1, PAX8, RPL23AP70, GLIS3, ID3, LCN15, KCNN2, FEM1AP3,
ELOBP2, RAB3B, KISS1R, BX004987.1, SOX6, PRDM13, ISLR2, RP5-967N21.2, HYDIN, NKAIN1P1, ZNF788P, CHST9, SRGAP3, POM121L2, AC007389.2, SPATA31B1P, RP11-10O17.1, VLDLR, EYA4, RP11-807H22.5, ZNF366, VN1R67P, PRMT7, HOXA9, KRT125P,
GLB1L2, RP11-583F24.3, OTX2, PNPT1, LIN28A, MROH2B, GLDCP1, RP4-614C10.5, KRTAP9-4, MYBPC2, RP11-814M22.2, OR2H5P, GAPDHS, AJAP1, EXOC5P1, PRMT8, KRTAP9-9, TAAR3P, IGHV3-76, DSCR4, DPPA2, PPP3R2, CTD-2522B17.8, ART2BP, KRTAP10-1,
VN1R70P, TBC1D21, BDH2P1, UQCRHP4, RP11-501C14.7, CTB-179I1.3, MTND4P3, FAM47B, IGKV2-38, RP11-527L4.9, AC068287.1, HPCA, RP11-564H18.1, IGLVIV-53, CTD-2028E8.1, RP1-232L24.4, MDK, OR1L1, OR5BB1P, RP4-666O22.3, SIGLEC26P, AC079112.1, RP11-165D20.1, MTND4P10, RP11-10F11.4,
RP1-232L24.5, CDRT15P14, IGKV2-19, OR4F28P, IGKV3OR2-5, OR9I1, COX6CP3, KRTAP5-3, SFTPA3P, PIGQP1, RP1-192P9.1, AC010975.2, COX6CP11, MAGEB6B, OR6C74, TAS2R9, RP11-769N21.2, KRT8P50, QTRT1, RP11-552J9.11, OR4L1, KCND3, BP-2168N6.1, GS1-542M4.3, PPP1R10P1,
KRTAP4-4, PHF7, TRAV3, TAS2R16, OR10R1P, CT47B1, RP11-583F24.4, RP11-178C3.7, OR52I2, ACSM5P1, CTD-2319I12.9, CLDN25, CTD-2194F4.2, RP11-18M17.1, RP11-305E17.4, RP11-407A16.1, RP11-215C7.3, OR5T1, MROH5, URAD, NPBWR1, MTND5P8, AC093106.4, RP1-20N18.4, RP1-154J13.2,
RP11-38O23.7, CDCA7, RP11-541M12.3, HNRNPFP1, RP11-492O8.1, RP11-464I4.1, PPIAL4E, OR1B1, OVOL2, AF213884.1, RPS26P56, DEFB118, APOBEC1, TMPPE, NMNAT1P5, RPL7P31, AC007326.9, RP13-147D17.1, FIGNL2, ARHGAP25, PKMP4, AADACL4, OR1Q1, RP11-498E11.2, XCL2,
KNOP1P3, OR1L3, FAM90A23, PPP2R2DP1, SOX1, POU3F3, AC087762.1, PEX12P1, KRT18P54, KLHL14, RP11-747H12.1, WNT4, RP11-46I8.4, VAX1, CTD-2616J11.15, C16orf78, AC004006.2, TRIM80P, PIK3R6, RP11-552J9.1, MSRB1P1, OR2T4, AC016894.1, RP11-28O3.1, SMAD6,
UBE2NP1, BASP1P1, CPN2, LAPTM4BP1, RP11-344N17.15, KRT18P58, IGHVIII-76-1, RP11-409C19.2, RP11-255A11.4, LINC00265-2P, OR10G6, CT47A11, CH507-216K13.1, RP13-88F20.1, ZWILCH, RAC1P5, PA2G4P1, H2AC11, GRAMD4P4, RP11-375N15.1, S100PBP, BCL9, RPS3P2, TRIM51BP, IGHV3-33-2,
RP3-355L5.3, ENPP7P12, SLC25A38P1, VN1R5, FAM47E, HMGB1P18, ABHD17AP6, DUX4L29, PRRX2, TMEM132D, MTCO1P1, EEF1DP6, FAM166AP5, OR2T7, RPS3AP3, C2orf69P1, RP11-93M12.1, RP11-321E2.5, ALPI, IGKV2D-38, CNN2P7, SAGE2P, CIR1P3, RP11-115N12.1, RP11-154P18.2,
CTD-2571L23.9, HADHAP1, MRPS21P8, NDUFB4P5, C11orf40, CTB-50L17.14, ASS1P10, RP11-471G13.2, PRSS50, RP11-459O16.7, RP11-147I11.1, NPIPB7, WDR31, HMGN1P28, RPSAP70, RP11-404K5.3, NUDT9, CBL, SLC9B1P1, RP11-369K17.2, CH17-262O2.2, OR7L1P, RP11-6K23.1, MECOM, CT47A12

Transcription factor: PAX2 (paired box 2)
